# UUG codon-amino acid adaptor activity

Organism: Candida albicans SC5314
Source: Gene Ontology annotations
Aspect: molecular function
Evidence codes: ISM sequence model

A triplet codon-amino acid adaptor activity that recognizes a UUG codon.

Genes annotated directly (6):
- tL(CAA)1 (tRNA-Leu): enables, ISM PMID:9023104
- tL(CAA)2 (tRNA-Leu): enables, ISM PMID:9023104
- tL(CAA)3 (tRNA-Leu): enables, ISM PMID:9023104
- tL(CAA)4 (tRNA-Leu): enables, ISM PMID:9023104
- tL(CAA)5 (tRNA-Leu): enables, ISM PMID:9023104
- tL(CAA)6 (tRNA-Leu): enables, ISM PMID:9023104

Identifier: GO:0033404
Synonyms: TTG codon-amino acid adaptor activity
Parent terms: is a triplet codon-amino acid adaptor activity
